Gene class: Elevated expression in Alveolar cell types (cell type (protein)) (part 2 of 2)
Species: Homo sapiens
Database: Human Protein Atlas

Genes, continued:
- PEG10: (cell type enhanced, 390974.3 Intensity)
- CARD16: (group enriched, 2919217.7 Intensity)
- PEX16: (group enriched, 1788407.0 Intensity)
- CFLAR: (cell type enhanced, 634845.4 Intensity)
- MLPH (melanophilin): (cell type enhanced, 2015391.9 Intensity)
- SFTPD: (cell type enriched, 29293153.6 Intensity)
- TSPAN3: (group enriched, 6595799.7 Intensity)
- FSCN3 (fascin actin-bundling protein 3): (cell type enriched, 40531.6 Intensity)
- GANC: (cell type enhanced, 749325.0 Intensity)
- KANK3: (group enriched, 8167212.2 Intensity)
- IL23R: (cell type enriched, 28308.3 Intensity)
- PON1 (paraoxonase 1): (cell type enhanced, 24018813.0 Intensity)
- PLAC9: (cell type enriched, 427420.8 Intensity)
- SDR16C5: (group enriched, 7856728.1 Intensity)
- LRP10: (group enriched, 38794.6 Intensity)
- TTC7A: (cell type enhanced, 938997.8 Intensity)
- SLC12A6: (cell type enhanced, 1483107.3 Intensity)
- FBLN1: (cell type enhanced, 92798983.5 Intensity)
- GZMA: (cell type enhanced, 4511425.0 Intensity)
- TMEM115: (cell type enhanced, 7365025.0 Intensity)
- MICU1 (mitochondrial calcium uptake 1): (cell type enhanced, 4229487.4 Intensity)
- RMC1: (cell type enhanced, 7515210.4 Intensity)
- REXO1: (cell type enriched, 8183891.2 Intensity)
- TEX55: (cell type enriched, 44858.2 Intensity)
- APOA1: (cell type enhanced, 1658572375.3 Intensity)
- HTRA4: (cell type enhanced, 671806.6 Intensity)
- SEMA3B: (group enriched, 585648.1 Intensity)
- EPB41: (cell type enhanced, 289988838.2 Intensity)
- SYT15 (synaptotagmin 15): (cell type enriched, 1025597.2 Intensity)
- APOH: (cell type enhanced, 97317170.7 Intensity)
- TAP1: (group enriched, 15692911.8 Intensity)
- CEBPB: (cell type enhanced, 4202561.0 Intensity)
- HIVEP2: (cell type enhanced, 805027.4 Intensity)
- CALCRL: (cell type enriched, 868475.7 Intensity)
- RFLNB: (group enriched, 339304.4 Intensity)
- CTBS: (cell type enhanced, 3338172.0 Intensity)
- IGLV3-21: (cell type enhanced, 4944981.8 Intensity)
- USP30: (cell type enhanced, 2372328.8 Intensity)
- ANOS1: (cell type enriched, 3192911.1 Intensity)
- ZBTB38: (cell type enhanced, 4267742.7 Intensity)
- PEBP4: (group enriched, 2212459.0 Intensity)
- IGHA1: (cell type enhanced, 470039765.4 Intensity)
- CAT: (cell type enhanced, 1004981594.3 Intensity)
- IGKV2D-29: (cell type enhanced, 1111115.7 Intensity)
- TFRC: (cell type enriched, 252066141.9 Intensity)
- IFI30: (group enriched, 700610.2 Intensity)
- FYRD1: (cell type enriched, 578060.5 Intensity)
- PRKCZ: (cell type enhanced, 672635.0 Intensity)
- KCNJ15: (group enriched, 1570406.7 Intensity)
- TPST1: (cell type enhanced, 341324.6 Intensity)
- BPIFB1: (cell type enriched, 1787353.5 Intensity)
- CECR2 (CECR2 histone acetyl-lysine reader): (cell type enriched, 36365.8 Intensity)
- PPM1M: (cell type enhanced, 366246.6 Intensity)
- WDPCP: (cell type enhanced, 13404861.3 Intensity)
- CEBPD: (group enriched, 557041.8 Intensity)
- XPO6: (cell type enhanced, 1759616.4 Intensity)
- LRRC8E: (group enriched, 132454.5 Intensity)
- POMT2: (group enriched, 15466132.5 Intensity)
- ARAP1: (group enriched, 13230828.2 Intensity)
- SERPINF2: (cell type enhanced, 32035413.8 Intensity)
- BCLAF3 (BCLAF1 and THRAP3 family member 3): (cell type enhanced, 499914.5 Intensity)
- ARHGEF15: (group enriched, 728867.4 Intensity)
- APOL3: (group enriched, 502491.4 Intensity)
- MBIP: (cell type enhanced, 1151086.5 Intensity)
- HP: (cell type enhanced, 567250034.9 Intensity)
- ZNF827 (zinc finger protein 827): (cell type enhanced, 417073.9 Intensity)
- DNAAF19: (group enriched, 4700675.4 Intensity)
- CFHR4: (cell type enriched, 296281.2 Intensity)
- IGHV3-38: (cell type enhanced, 981186.2 Intensity)
- SIN3B: (group enriched, 5885922.4 Intensity)
- TMEM62: (cell type enhanced, 150218.6 Intensity)
- IGLC2: (cell type enhanced, 61204125.4 Intensity)
- NAB2: (cell type enhanced, 2502741.8 Intensity)
- FCN3: (cell type enhanced, 1371702.1 Intensity)
- RAG1: (cell type enriched, 5517324.3 Intensity)
- PIGR: (cell type enhanced, 26814204.3 Intensity)
- ABCB9: (cell type enhanced, 3172476.1 Intensity)
- IL9: (group enriched, 125054.3 Intensity)
- AGR2 (anterior gradient 2, protein disulphide isomerase family member): (group enriched, 87617888.2 Intensity)
- TNIK: (cell type enhanced, 4027836.1 Intensity)
- MYO10: (group enriched, 1769544.7 Intensity)
- CCN1: (cell type enriched, 43279.4 Intensity)
- LAMB3: (cell type enriched, 107803533.1 Intensity)
- BCHE: (cell type enhanced, 1209551.8 Intensity)
- CRACR2B: (group enriched, 447124.6 Intensity)
- IGKV3D-20: (cell type enhanced, 93877962.4 Intensity)
- RASSF7: (group enriched, 475784.2 Intensity)
- CGN: (cell type enhanced, 46023569.6 Intensity)
- NHSL1: (cell type enriched, 2477994.8 Intensity)
- VSIG2: (cell type enriched, 378309.0 Intensity)
- ZNF385B: (group enriched, 55196.2 Intensity)
- AVIL: (cell type enhanced, 1342871.4 Intensity)
- GALNT7: (cell type enhanced, 6721939.9 Intensity)
- F10: (group enriched, 172228.1 Intensity)
- UPP1: (cell type enhanced, 618220.1 Intensity)
- PROZ: (cell type enhanced, 418345.2 Intensity)
- STX11: (cell type enhanced, 18021526.3 Intensity)
- KLHL10: (cell type enriched, 60455.4 Intensity)
- SACK1E: (group enriched, 95258.0 Intensity)
- THEMIS2: (group enriched, 24202522.4 Intensity)
- TMEM41B: (cell type enhanced, 5587439.2 Intensity)
- SLFN11: (cell type enriched, 3129245.3 Intensity)
- FHDC1: (group enriched, 1001591.0 Intensity)
- A2M: (cell type enhanced, 1464504115.6 Intensity)
- F13B: (cell type enhanced, 179343.9 Intensity)
- ICAM2: (cell type enhanced, 297002.7 Intensity)
- KNG1: (cell type enhanced, 94646245.9 Intensity)
- ATP2C2: (cell type enriched, 69978.1 Intensity)
- F11: (cell type enhanced, 3641637.1 Intensity)
- ANKRD50 (ankyrin repeat domain 50): (cell type enhanced, 1566979.6 Intensity)
- HRG: (cell type enhanced, 81494267.0 Intensity)
- HLA-DRA: (cell type enhanced, 75455044.1 Intensity)
- B4GALNT3: (group enriched, 896284.5 Intensity)
- ICAM1: (cell type enhanced, 38277670.2 Intensity)
- TNFAIP8: (cell type enhanced, 3130467.0 Intensity)
- PZP: (group enriched, 975211.9 Intensity)
- KCNJ8: (cell type enhanced, 756902.3 Intensity)
- LAMA3: (cell type enriched, 216245025.2 Intensity)
- FGF11: (group enriched, 21587.2 Intensity)
- ACP5: (group enriched, 2747856.5 Intensity)
- HBG1: (cell type enhanced, 48767070.3 Intensity)
- BPGM: (cell type enhanced, 86781909.0 Intensity)
- LIPA: (group enriched, 3689157.0 Intensity)
- APOA2: (group enriched, 12615863.7 Intensity)
- IGLV5-45: (cell type enhanced, 1548839.6 Intensity)
- NPC2: (cell type enhanced, 32773809.9 Intensity)
- HSD17B4: (cell type enhanced, 841511557.4 Intensity)
- LMBR1L: (cell type enriched, 13386.3 Intensity)
- CLIC2: (cell type enhanced, 16825268.6 Intensity)
- COLEC12: (cell type enhanced, 10809797.6 Intensity)
- LCAT: (cell type enhanced, 1579854.6 Intensity)
- PPP4R3B: (cell type enhanced, 1337173.3 Intensity)
- SNX22: (group enriched, 20857.1 Intensity)
- CNOT7: (cell type enhanced, 5065252.9 Intensity)
- AFP: (group enriched, 1612618.8 Intensity)
- SLC6A14 (solute carrier family 6 member 14): (cell type enriched, 9412.7 Intensity)
- BANP: (cell type enriched, 3149197.4 Intensity)
- MINDY2: (cell type enhanced, 941433.6 Intensity)
- RTKN2: (cell type enriched, 545075.3 Intensity)
- ANK1: (cell type enhanced, 235476315.6 Intensity)
- F12: (cell type enhanced, 13590561.3 Intensity)
- HGFAC: (group enriched, 1523866.1 Intensity)
- HLA-DMB (major histocompatibility complex, class II, DM beta): (group enriched, 3534949.8 Intensity)
- GPRC5A: (group enriched, 33665450.7 Intensity)
- FMN1 (formin 1): (group enriched, 784290.3 Intensity)
- SLIT2: (cell type enriched, 2280463.4 Intensity)
- IQSEC2: (group enriched, 13811280.5 Intensity)
- TRAPPC14: (cell type enriched, 1066318.4 Intensity)
- C8B: (cell type enhanced, 25888557.1 Intensity)
- ACSL5: (group enriched, 36439037.1 Intensity)
- CAVIN1: (group enriched, 532769227.5 Intensity)
- HLA-E (major histocompatibility complex, class I, E): (group enriched, 2557448.2 Intensity)
- HBG2: (group enriched, 403859515.8 Intensity)
- INPP4B: (cell type enhanced, 1960453.9 Intensity)
- LAMTOR3: (cell type enhanced, 24594203.8 Intensity)
- B2M: (cell type enhanced, 47433059.4 Intensity)
- ADCY7: (cell type enhanced, 283223.8 Intensity)
- BRINP1 (BMP/retinoic acid inducible neural specific 1): (cell type enhanced, 4143655.7 Intensity)
- SLIT3: (group enriched, 1112213.2 Intensity)
- ITGAL: (group enriched, 4617628.0 Intensity)
- SYS1: (cell type enhanced, 869142.6 Intensity)
- CYP2S1: (group enriched, 3117178.9 Intensity)
- IGHV4-28: (cell type enhanced, 2404054.8 Intensity)
- PGC: (cell type enriched, 627292.2 Intensity)
- PRF1: (cell type enriched, 9045919.6 Intensity)
- MYOF: (cell type enhanced, 228661161.8 Intensity)
- SPN: (cell type enhanced, 7995241.7 Intensity)
- SPTB: (cell type enhanced, 526233314.9 Intensity)
- ITIH4: (cell type enhanced, 155335694.9 Intensity)
- CLSTN2: (cell type enhanced, 195426.7 Intensity)
- MTIF3: (cell type enhanced, 8730578.4 Intensity)
- BOC: (cell type enriched, 133277.5 Intensity)
- HBA1: (cell type enhanced, 12477880464.0 Intensity)
- VEPH1: (cell type enhanced, 5714955.5 Intensity)
- MID1IP1: (cell type enriched, 938110.4 Intensity)
- PLG: (cell type enhanced, 189341518.6 Intensity)
- HBQ1: (group enriched, 7746183.9 Intensity)
- RREB1: (cell type enhanced, 1166827.1 Intensity)
- CRP: (group enriched, 793065.5 Intensity)
- SEL1L3: (group enriched, 102212.1 Intensity)
- STOML3: (cell type enhanced, 5449053.8 Intensity)
- FCGR3A: (group enriched, 2159492.5 Intensity)
- ITGA2B: (cell type enhanced, 5257898.5 Intensity)
- GPA33: (group enriched, 36063.1 Intensity)
- OS9: (cell type enhanced, 8075364.3 Intensity)
- UBTD1 (ubiquitin domain containing 1): (group enriched, 660344.9 Intensity)
- FETUB: (cell type enhanced, 234308.2 Intensity)
- POSTN: (group enriched, 485183808.6 Intensity)
- PIGG: (cell type enhanced, 1269996.4 Intensity)
- TMEM164: (cell type enriched, 858467.8 Intensity)
- B4GALT7: (cell type enhanced, 1500915.7 Intensity)
- CLDN18: (cell type enriched, 9350271.1 Intensity)
- HS3ST4: (cell type enriched, 551910.6 Intensity)
- TEC: (cell type enhanced, 495396.5 Intensity)
- TEK: (cell type enhanced, 540869.1 Intensity)
- MZB1: (group enriched, 28896444.8 Intensity)
- FGG (fibrinogen gamma chain): (cell type enhanced, 1063048153.3 Intensity)
- IGLV7-46: (cell type enhanced, 6265479.9 Intensity)
- SPATA13: (cell type enhanced, 12498771.6 Intensity)
- MAST4: (cell type enhanced, 1098229.3 Intensity)
- F7: (cell type enhanced, 7031344.3 Intensity)
- ARHGAP8: (cell type enhanced, 5290103.9 Intensity)
- LRMDA: (group enriched, 4853997.5 Intensity)
- CLOCK: (group enriched, 473139.2 Intensity)
- COXFA4L3: (group enriched, 5007916.6 Intensity)
- ANO4: (cell type enriched, 328265.2 Intensity)
- FCER1G: (group enriched, 5853093.6 Intensity)
- ANXA2: (cell type enhanced, 2431296827.4 Intensity)
- BEND3: (cell type enriched, 2184447.4 Intensity)
- ALOX15: (group enriched, 2910249.1 Intensity)
- SLC4A2: (cell type enhanced, 2647954.7 Intensity)
- LAMA4: (group enriched, 77448518.8 Intensity)
- NR2F6: (cell type enhanced, 4105714.7 Intensity)
- IGHV6-1: (cell type enhanced, 6829514.1 Intensity)
- GZMH (granzyme H): (group enriched, 1880323.8 Intensity)
- PTPRB: (group enriched, 1538681.1 Intensity)
- ERMAP: (cell type enriched, 493466.1 Intensity)
- ABCC9: (cell type enhanced, 4139322.0 Intensity)
- TLR2: (group enriched, 3070451.4 Intensity)
- PPRC1: (group enriched, 57454.2 Intensity)
- LRP8: (group enriched, 3782644.7 Intensity)
- WASF3: (group enriched, 407624.8 Intensity)
- S100A10 (S100 calcium binding protein A10): (cell type enhanced, 128702056.3 Intensity)
- SLC4A1: (group enriched, 613220231.8 Intensity)
- ADCY9: (cell type enhanced, 1510151.6 Intensity)
- C5: (cell type enhanced, 195628755.1 Intensity)
- BLZF1: (group enriched, 290729.7 Intensity)
- CCDC68: (cell type enriched, 311788.8 Intensity)
- FN1: (group enriched, 923058836.3 Intensity)
- CYB561D2: (cell type enhanced, 229596.6 Intensity)
- IGHV3-15: (cell type enhanced, 10724663.2 Intensity)
- CD93: (group enriched, 3246098.3 Intensity)
- AGR3: (group enriched, 46405114.8 Intensity)
- SETD7: (cell type enhanced, 4995009.9 Intensity)
- DNASE2: (cell type enhanced, 1451502.2 Intensity)
- PRAG1: (cell type enriched, 4336759.8 Intensity)
- HABP2: (cell type enhanced, 5726178.3 Intensity)
- ITPR3: (cell type enhanced, 38321124.7 Intensity)
- TAPBP: (group enriched, 21479457.5 Intensity)
- GRN: (group enriched, 1832865.6 Intensity)
- IGHV3-7: (cell type enhanced, 22150233.8 Intensity)
- EPC1: (cell type enhanced, 241388.1 Intensity)
- HBA2: (cell type enhanced, 12477880464.0 Intensity)
- CEACAM5 (CEA cell adhesion molecule 5): (cell type enriched, 114334.4 Intensity)
- LPCAT1: (cell type enriched, 81836111.2 Intensity)
- CERS2: (cell type enhanced, 5186321.7 Intensity)
- GAS2L1 (growth arrest specific 2 like 1): (group enriched, 22398071.2 Intensity)
- FLRT3: (cell type enhanced, 12051902.9 Intensity)
- APH1A: (cell type enhanced, 330603.3 Intensity)
- TYROBP: (group enriched, 1048593.4 Intensity)
- CLK2: (cell type enhanced, 351507.3 Intensity)
- NTN4: (group enriched, 7385773.3 Intensity)
- SHKBP1: (cell type enhanced, 838643.4 Intensity)
- DOCK11: (group enriched, 5319043.1 Intensity)
- UQCC2: (cell type enhanced, 442545.4 Intensity)
- HK2: (cell type enhanced, 8855111.8 Intensity)
- SGPP1: (cell type enhanced, 7333356.7 Intensity)
- PFKFB4: (cell type enhanced, 827579.5 Intensity)
- ZGRF1: (group enriched, 86665.0 Intensity)
- TXLNG: (cell type enhanced, 1729491.8 Intensity)
- PRX: (group enriched, 47966682.2 Intensity)
- RSF1: (cell type enhanced, 3058555.1 Intensity)
- SFT2D3: (cell type enhanced, 1027556.7 Intensity)
- KIAA0408: (cell type enriched, 409300.5 Intensity)
- C4BPB: (cell type enhanced, 14573920.8 Intensity)
- NBEAL1: (cell type enhanced, 7752529.0 Intensity)
- SLC39A7: (cell type enhanced, 2438944.4 Intensity)
- FGB: (cell type enhanced, 1007453719.5 Intensity)
- APOC4: (cell type enhanced, 2628012.5 Intensity)
- IGKV1-17: (group enriched, 192998.1 Intensity)
- C7: (cell type enhanced, 28850356.8 Intensity)
- IGKV3-20: (cell type enhanced, 75096982.1 Intensity)
- PDIA5: (cell type enhanced, 42179853.6 Intensity)
- SRPX2: (group enriched, 1507304.9 Intensity)
- CTSL: (group enriched, 1016592.6 Intensity)
- APOBR: (cell type enhanced, 7021031.5 Intensity)
- GAB1: (cell type enhanced, 4219819.0 Intensity)
- NPC1: (cell type enhanced, 5618067.7 Intensity)
- FSCN2 (fascin actin-bundling protein 2, retinal): (cell type enriched, 119060.9 Intensity)
- SFTPA2: (cell type enriched, 221993631.5 Intensity)
- SLC34A2: (cell type enriched, 26757317.6 Intensity)
- IL1RAP: (cell type enhanced, 4504605.4 Intensity)
- RGCC: (group enriched, 2208926.3 Intensity)
- PSMG1 (proteasome assembly chaperone 1): (cell type enhanced, 28470831.5 Intensity)
- MMP28 (matrix metallopeptidase 28): (group enriched, 5938294.5 Intensity)
- SLC38A12 (solute carrier family 38 member 12): (group enriched, 1051468.9 Intensity)
- TMEM168: (cell type enhanced, 594680.7 Intensity)
- DIRAS2: (group enriched, 9737803.2 Intensity)
- CYP27A1: (group enriched, 64424358.8 Intensity)
- ABHD14A: (cell type enhanced, 1195503.4 Intensity)
- C3: (cell type enhanced, 2009281662.8 Intensity)
- ZMYM4: (cell type enhanced, 1965327.9 Intensity)
- EML6 (EMAP like 6): (group enriched, 7241883.3 Intensity)
- NLRP1: (group enriched, 768255.9 Intensity)
- ABHD17C: (cell type enriched, 2993871.7 Intensity)
- LIMK2: (cell type enhanced, 1156304.4 Intensity)
- RILPL2: (group enriched, 858002.0 Intensity)
- SLC27A3: (cell type enriched, 32456355.5 Intensity)
- RAPGEF3: (group enriched, 8216761.7 Intensity)
- TMEM165: (cell type enhanced, 7519812.2 Intensity)
- TJP3: (group enriched, 13354789.5 Intensity)
- TMEM243: (cell type enriched, 2508286.3 Intensity)
- SNX19: (cell type enhanced, 292738.2 Intensity)
- GDE1: (cell type enhanced, 22747121.1 Intensity)
- SCGB1A1: (cell type enriched, 6961342.2 Intensity)
- CAV2: (group enriched, 13956280.9 Intensity)
- SFTPC: (cell type enriched, 15229934.1 Intensity)
- HLA-DPA1: (cell type enhanced, 16033971.0 Intensity)
- UGCG: (cell type enhanced, 719796.3 Intensity)
- KEL: (group enriched, 1396357.2 Intensity)
- SPTA1 (spectrin alpha, erythrocytic 1): (cell type enhanced, 568798462.9 Intensity)
- TMEM100: (cell type enriched, 4534908.1 Intensity)
- GALNT5: (cell type enriched, 2009911.4 Intensity)
- IGKV1-5: (cell type enhanced, 15588214.7 Intensity)
- TOP6BL: (group enriched, 74781.3 Intensity)
- HLA-DRB1: (cell type enhanced, 60989024.7 Intensity)
- LSS: (group enriched, 54380892.7 Intensity)
- NR1I3 (nuclear receptor subfamily 1 group I member 3): (group enriched, 497227.9 Intensity)
- TRIM14: (cell type enhanced, 4952444.7 Intensity)
- CD68: (group enriched, 2408881.7 Intensity)
- VSIG4: (group enriched, 1337617.6 Intensity)
- PRODH: (cell type enhanced, 15103922.6 Intensity)
- OASL: (cell type enriched, 5749320.1 Intensity)
- INSR: (cell type enriched, 84133269.2 Intensity)
- C1orf116: (group enriched, 24137037.6 Intensity)
- MET: (group enriched, 1794640.6 Intensity)
- LDLR: (cell type enhanced, 4311890.1 Intensity)
- TSPEAR: (group enriched, 888748.0 Intensity)
- DHCR7: (cell type enhanced, 17664136.9 Intensity)
- PROCR: (cell type enhanced, 392769.5 Intensity)
- TFPI: (cell type enhanced, 299409.4 Intensity)
- NOSTRIN (nitric oxide synthase trafficking): (cell type enhanced, 3195274.8 Intensity)
- SAA4: (cell type enhanced, 6655201.7 Intensity)
- APOL1: (cell type enhanced, 8224627.5 Intensity)
